Organism: Homo sapiens
Source: ChEA3 tissue library, prostate
Content: genes co-expressed with the factor in samples of this tissue

Co-expressed genes (300):
UBE2QL1, TMEM108, SPSB4, KCNIP4, RP11-330H6.5, PCOLCE2, RP11-546B8.6, TLR9, AADACP1, CPB1, XCL1, RGS13, HTR3E, RRH, NAT8B, RPSAP70, CNPY1, GPBAR1, KLKB1, TUBB2B, TLX3, CNR1, PRSS44P, GUCA1A, PRSS42P,
IRAG2, GNAT3, ALKAL1, DRD5P1, DRD5, DRD5P2, TRPM5, HEPACAM2, FGFBP2, CLDN14, SCN3A, RXRG, CH17-13I23.2, RGS21, CR1L, P2RY12, DKK2, ANKDD1B, SPIB, HMX3, GNG13, AL137860.1, SH2D6, S100Z, AC021106.1,
RP11-397E7.4, CHST13, BMX, CHAT, PRG4, POU2AF2, AVIL, AC008074.5, HLA-DPB2, KCNB2, GYPE, C1GALT1C1L, NRROS, CD8B, PROK2, POU2F3, CORO2B, AC068134.10, MATK, AC012358.4, BTLA, XCL2, GP9, CD200R1, RTP5,
RP11-168A11.4, ROPN1L, STK32B, RP11-573D15.1, IGHV5-78, LIN28B, NR1I2, MYH15, CD244, PSD2, NKAIN1P1, AC019050.1, BFSP2, GNLY, ADPRH, PRSS29P, KCNJ4, INSYN2B, PLA2G4A, IL17RB, HMX2, TRIM58, RP11-555K12.1, CIDEC, RP11-641C17.2,
LINC02572, CRHBP, HNRNPKP5, PLCL2, AC110615.1, NOXO1, CD1E, SPINK8, RP11-1E1.2, GFI1B, CRB3P1, CTD-2325A15.3, FCGR3B, MYBPC2, DCLK2, RP11-420C9.1, SLC9C2, DGKI, OLIG1, BNIP5, CNTN6, MAL, RP11-543B16.1, RP11-299J3.6, GAPT,
ABTB1, SLC66A1LP, RP11-118B18.3, DPYSL3, AC109829.2, CXCR1, RP11-177C12.1, OR2W3, GUSBP4, RP11-379F4.1, NCF2, CXCR2, VAX2, PIK3R5, RP11-40B20.1, AFP, LZTS1, GPR171, CX3CR1, CALHM1, CRYGS, ZIC4, P2RY13, CNBD1, GZMA,
PF4, RNF175, PITX2, RP11-434H6.2, PABPC4L, RP11-115L11.1, ATP5MC1P3, RBP2, ALOX5, TIMP4, UQCRBP3, CFAP96, AC090958.1, AVPR2, GLRB, RBMXP4, P2RY14, MSTN, OPCML, CD8B2, RASL11B, GYPC, IGHVII-44-3, RP11-1365D11.1, DAZ2,
APOBEC1, ATP2A3, FAM86MP, BTC, ZAP70, CLEC3B, CCL25, RP11-231E6.3, FEZ2, ACKR4, HMGB1P3, PRSS50, HCK, IRX1, RPS3AP5, PDCL3P4, RP11-731D1.3, GZMK, TMCC2, EN1, YIPF7, NMNAT3, DOK1, RAB33A, SHOX2,
MB21D2, DDX11L2, ALLC, COL6A4P2, RP3-469D22.1, KCTD6, TIGIT, RP11-111H13.1, AC016753.1, LNP1, MTND4LP9, MYO7B, MGARP, IGSF10, ZBTB12BP, CYTL1, MYBPH, SPINK2, TRPC3, ALK, SIX2, CTD-2124B8.2, RP11-432M8.18, CNRIP1, MAP6D1,
PLSCR2, FYB1, AC069257.6, AC125238.3, KBTBD12, HPGDS, SLC10A4, AC066615.1, SNTG2, RP11-1134I14.2, CD8A, UROC1, RP11-529A4.12, C6, DPT, GJC2, LMX1A, CAPSL, KRT18P34, HCLS1, ARL9, NMU, ABLIM2, ANKRD18DP, COX5B,
CCDC39, IL4, CD86, PLEK, RP11-427P5.3, C1orf105, C5orf58, FBXO40, SMIM43, TACR1, TLR1, ZNF603P, BST1, TNN, TAGLN3, ASPRV1, USP41P, CFAP184, TM4SF19-DYNLT2B, RBM38, GPR55, CHRNA9, RPS12P5, MYOC, FADS2B,
RP11-379K17.5, RP11-348H3.2, TAFA1, MFSD2B, MFNG, GAPDHP25, ADGRF3, NCF4, RTP1, CACNG2, EEF1B2P3, CRYGD, TSPAN12, C4orf51, PABPC1P8, CLIC5, RP4-612B18.3, CSN1S1, RP11-442P12.2, CH17-13I23.3, AC096921.2, DMRTB1, POMC, ADRA1B, DYSF

Transcription factor: ZNF804A (zinc finger protein 804A)
